Organism: Rattus norvegicus
Source: Alliance of Genome Resources disease annotations
Evidence codes: IEA electronic annotation

Associated genes (1):
- Smarca4 (SWI/SNF related BAF chromatin remodeling complex subunit ATPase 4): implicated via orthology, IEA based on SMARCA4 (Hsa)

Disease: rhabdoid tumor predisposition syndrome 2
A rhabdoid tumor predisposition syndrome that has material basis in heterozygous germline mutation in the SMARCA4 gene on chromosome 19p13.
Identifier: DOID:0060997
Synonyms: RTPS2
Parent terms: is a rhabdoid tumor predisposition syndrome
